Set: GOBP_CELL_SUBSTRATE_JUNCTION_DISASSEMBLY
Species: Mus musculus
Database: MSigDB 2026.2.Mm, GO biological process
Description: cell-substrate junction disassembly
Exact source: GO:0120180

Members (11):
- Iqsec1 (IQ motif and Sec7 domain 1)
- Map4k4 (mitogen-activated protein kinase kinase kinase kinase 4)
- Dusp3 (dual specificity phosphatase 3 (vaccinia virus phosphatase VH1-related))
- Ston1 (stonin 1)
- Cul5 (cullin 5)
- Arf6 (ARF GTPase 6)
- Pik3r1 (phosphoinositide-3-kinase regulatory subunit 1)
- Mapre2 (microtubule-associated protein, RP/EB family, member 2)
- Pak4 (p21 (RAC1) activated kinase 4)
- Prickle1 (prickle planar cell polarity protein 1)
- Rhou (ras homolog family member U)
